GO term: nuclear outer membrane-endoplasmic reticulum membrane network
Species: Arabidopsis thaliana
Database: Gene Ontology annotations
Description: The continuous network of membranes encompassing the nuclear outer membrane and the endoplasmic reticulum membrane.
Identifier: GO:0042175
Synonyms: nuclear membrane-endoplasmic reticulum continuum; nuclear membrane-ER network
Parent terms: is a membrane; part of endomembrane system
Child terms with annotated genes: nuclear outer membrane (6); endoplasmic reticulum membrane (660)
Aspect: cellular component
Further genes annotated only to more specific terms: 666
Evidence codes: IDA direct assay

Genes annotated directly (1):
- SUB1 (calcium ion binding protein): located in, IDA PMID:11161203
